ELP2 (Homo sapiens): relations recorded in curated interaction databases

ELP2 interacts with AFF1 (BioGRID) [PMID 35831314]; AFF4 (BioGRID) [PMID 35831314]; ASAP3 (IntAct/BioGRID) [PMID 28514442, 33961781]; C9orf78 (BioGRID) [PMID 35241646]; CAMK2A (BioGRID) [PMID 33961781]; CAMK2D (BioGRID) [PMID 33961781]; CCNF (BioGRID) [PMID 36114006]; CD2AP (BioGRID) [PMID 22863883]; CDRT15P3 (BioGRID) [PMID 33961781]; CENPV (HPRD) [PMID 11714725]; CIAO1 (BioGRID) [PMID 23891004]; CIAO2B (BioGRID) [PMID 23891004]; COX4I1 (IntAct/BioGRID) [PMID 30021884]; CSNK1D (IntAct/BioGRID) [PMID 32707033]; CTDP1 (BioGRID) [PMID 11818576]; DLD (IntAct/BioGRID) [PMID 29128334]; DNAJA2 (BioGRID) [PMID 33961781]; DUSP9 (IntAct/BioGRID) [PMID 27880917]; DYRK1A (BioGRID) [PMID 31024071]; EAF1 (BioGRID) [PMID 35831314]; EGLN3 (BioGRID) [PMID 26972000]; ELL (BioGRID) [PMID 35831314]; ELP1 (IntAct/DIP/BioGRID/HPRD) [PMID 11714725, 11818576, 18303054, 19834596, 22939629, 25960406 and 4 more]; ELP3 (IntAct/DIP/BioGRID) [PMID 11714725, 19834596, 22863883, 22939629, 25960406, 26344197 and 2 more]; ELP4 (IntAct/BioGRID/HPRD) [PMID 11714725, 19834596, 22854966, 22939629, 26344197, 35831314].
ELP2 interacts with ELP6 (BioGRID) [PMID 33961781, 36617428]; EP300 (BioGRID) [PMID 33742100]; ETS1 (IntAct) [PMID 20195357]; FAM219B (IntAct/BioGRID) [PMID 26186194, 28514442, 33961781]; FKBP5 (BioGRID) [PMID 35271311]; FTL (BioGRID) [PMID 33961781]; GPR75 (HPRD) [PMID 11714725]; H3C13 (HPRD) [PMID 11714725]; H3C14 (HPRD) [PMID 11714725]; H3C15 (HPRD) [PMID 11714725]; HDAC2 (BioGRID) [PMID 35831314]; HMGA1 (IntAct/BioGRID) [PMID 30021884]; HNF4A (BIND) [PMID 14988562]; HSPA12A (BioGRID) [PMID 33957083]; JAK1 (BioGRID/HPRD) [PMID 10954736]; JAK2 (BioGRID/HPRD) [PMID 10954736]; KCMF1 (BioGRID) [PMID 33961781]; KIF5B (BioGRID) [PMID 22863883]; KPTN (IntAct/BioGRID) [PMID 26186194, 28514442, 33961781]; KTI12 (BioGRID) [PMID 33417976]; LRRK2 (IntAct) [PMID 31046837]; MAPK14 (HPRD) [PMID 11714725]; MATR3 (BioGRID) [PMID 35831314]; MLLT1 (BioGRID) [PMID 35831314]; MMS19 (BioGRID) [PMID 22678362].
ELP2 interacts with MOV10 (BioGRID) [PMID 22658674]; MPG (IntAct/BioGRID) [PMID 26186194, 28514442, 33961781]; MTO1 (BioGRID) [PMID 33961781]; NRBP1 (BioGRID) [PMID 22863883]; NTRK1 (BioGRID) [PMID 25921289]; NUBP2 (BioGRID) [PMID 33961781]; NXF1 (BioGRID) [PMID 22658674]; PAAF1 (BioGRID) [PMID 22863883]; PADI4 (IntAct/BioGRID) [PMID 24981860]; PIGQ (BioGRID) [PMID 33961781]; PLEKHN1 (BioGRID) [PMID 33961781]; POLR2A (HPRD) [PMID 11714725]; POLR2D (BioGRID) [PMID 26344197]; PRKN (BioGRID) [PMID 35509820]; PRPSAP2 (BioGRID) [PMID 22863883]; PTPN21 (BioGRID) [PMID 27432908]; RAB24 (BioGRID) [PMID 33961781]; RIGI (BioGRID) [PMID 32513696]; RPA2 (BioGRID) [PMID 35831314]; SHMT2 (BioGRID) [PMID 22658674]; SMAD4 (BioGRID) [PMID 31932471]; SNRPB2 (BioGRID) [PMID 22863883]; STAT1 (BioGRID/HPRD) [PMID 10954736]; STAT3 (BioGRID/HPRD) [PMID 10954736]; STAT5B (BioGRID/HPRD) [PMID 10954736].
ELP2 interacts with STYX (BioGRID) [PMID 27432908]; TAF9 (BioGRID) [PMID 26344197]; TP53 (BioGRID) [PMID 32807901]; TRIM28 (BioGRID) [PMID 29955894]; TRIM67 (BioGRID) [PMID 36215168]; TYK2 (BioGRID) [PMID 10954736]; UBR4 (BioGRID) [PMID 33961781]; USP34 (BioGRID) [PMID 22863883]; WASHC4 (BioGRID) [PMID 22863883]; WRNIP1 (BioGRID) [PMID 22863883]; ZC3H8 (BioGRID) [PMID 35831314]; ZMYM1 (BioGRID) [PMID 33961781]; ZRANB1 (BioGRID) [PMID 35944360].
ELP2 is in a complex with ELP1 (IntAct/CORUM) [PMID 11714725, 14681455, 17320508, 22854966]; ELP3 (IntAct/CORUM) [PMID 11714725, 14681455, 17320508, 22854966]; ELP4 (IntAct/CORUM) [PMID 11714725, 14681455, 17320508, 22854966]; ELP5 (IntAct/CORUM) [PMID 14681455, 17320508, 22854966]; ELP6 (IntAct/CORUM) [PMID 14681455, 17320508, 22854966].